# Trak2

Organism: Mus musculus
Source: miEAA, NPInter mature

microRNAs (20):
mmu-miR-19b-3p mmu-miR-669n mmu-miR-6240 mmu-miR-497a-5p mmu-miR-351-5p mmu-miR-5129-3p mmu-miR-130b-3p mmu-miR-125b-2-3p mmu-miR-721 mmu-miR-330-3p mmu-miR-301a-3p mmu-miR-15a-3p mmu-miR-466j mmu-miR-19a-3p mmu-miR-15b-3p mmu-miR-130a-3p mmu-miR-125a-3p mmu-miR-466h-5p mmu-miR-301b-3p mmu-miR-455-3p
